Organism: Caenorhabditis elegans
Source: Gene Ontology annotations
Aspect: biological process
Evidence codes: IBA biological aspect of ancestor; IEA electronic annotation; IGI genetic interaction; IMP mutant phenotype

Genes annotated directly (46):
- ptr-8 (SSD domain-containing protein): involved in, IMP PMID:16204193; IBA
- nhr-23 (Nuclear hormone receptor family member nhr-23): involved in, IMP PMID:11416209; IMP PMID:21910973; IMP PMID:35968765
- ptr-14 (SSD domain-containing protein): involved in, IMP PMID:16204193; IBA
- ptr-5 (SSD domain-containing protein): involved in, IMP PMID:16204193; IBA
- dre-1 (F-box domain-containing protein;F-box protein dre-1): involved in, IMP PMID:17336909
- ptr-3 (SSD domain-containing protein): involved in, IMP PMID:16204193; IBA
- ptr-18 (Patched-related protein 18): involved in, IMP PMID:16204193; IBA
- rme-6 (Receptor-mediated endocytosis protein 6): involved in, IGI with rabx-5 PMID:15895077; IGI with rabn-5 PMID:15895077
- grh-1 (GRHL1/CP2 C-terminal domain-containing protein;Grainyhead-like protein 1 homolog;Grh/CP2 DB domain-containing protein): involved in, IMP PMID:36688410
- ptr-11 (SSD domain-containing protein): involved in, IMP PMID:16204193; IBA
- ptc-1 (Protein patched homolog 1;SSD domain-containing protein): involved in, IMP PMID:16204193; IEA
- ptr-9 (Patched-related protein 9): involved in, IMP PMID:16204193; IBA
- pan-1 (P-granule-associated novel protein 1): involved in, IMP PMID:16122351; IMP PMID:22342905
- rbd-1 (RRM domain-containing protein): involved in, IMP PMID:14872060
- ptr-23 (SSD domain-containing protein): involved in, IMP PMID:16204193; IBA
- myrf-1 (Myelin regulatory factor homolog 1, N-terminal): involved in, IGI with nhr-23 PMID:21989027
- daf-6 (SSD domain-containing protein): involved in, IMP PMID:16204193; IBA
- ptr-19 (SSD domain-containing protein): involved in, IMP PMID:16204193; IBA
- ptr-1 (SSD domain-containing protein): involved in, IMP PMID:16204193; IBA
- noah-1 (uncharacterized protein): involved in, IMP PMID:16122351
- ptc-3 (Protein patched homolog 3): involved in, IMP PMID:16204193; IEA
- rabn-5 (FYVE-type domain-containing protein): involved in, IGI with rme-6 PMID:15895077
- ptr-25 (SSD domain-containing protein): involved in, IBA
- ptr-10 (SSD domain-containing protein): involved in, IMP PMID:16204193; IBA
- bed-3 (Zinc finger BED domain-containing protein 3): involved in, IMP PMID:20066102
- ptr-16 (SSD domain-containing protein): involved in, IBA
- ptr-6 (SSD domain-containing protein): involved in, IMP PMID:16204193; IBA
- let-767 (Very-long-chain 3-oxooacyl-coA reductase let-767): involved in, IMP PMID:12905072
- nas-36 (Zinc metalloproteinase nas-36): involved in, IMP PMID:15255192; IEA
- ptr-12 (SSD domain-containing protein): involved in, IMP PMID:16204193; IBA
- ptr-21 (SSD domain-containing protein): involved in, IMP PMID:16204193; IBA
- noah-2 (PAN domain protein): involved in, IMP PMID:16122351
- ptr-2 (SSD domain-containing protein): involved in, IMP PMID:16204193; IBA
- rnf-5 (E3 ubiquitin ligase rnf-5;RING finger protein 5;RING-type E3 ubiquitin transferase): involved in, IMP PMID:20385102
- pxf-1 (Rap guanine nucleotide exchange factor;Rap guanine nucleotide exchange factor 2): involved in, IMP PMID:15525675
- ptr-24 (SSD domain-containing protein): involved in, IMP PMID:16204193; IBA
- nas-37 (Zinc metalloproteinase nas-37): involved in, IMP PMID:15255192; IEA
- ptr-22 (SSD domain-containing protein): involved in, IMP PMID:16204193; IBA
- nhr-25 (Nuclear hormone receptor family member nhr-25): involved in, IMP PMID:10772806
- unc-104 (Kinesin-like protein unc-104): involved in, IMP PMID:1710172
- ptr-4 (SSD domain-containing protein): involved in, IMP PMID:16204193; IBA
- ptr-13 (SSD domain-containing protein): involved in, IMP PMID:16204193; IBA
- qua-1 (Protein qua-1): involved in, IMP PMID:16502424
- ptr-20 (SSD domain-containing protein): involved in, IMP PMID:16204193; IBA
- ptr-17 (SSD domain-containing protein): involved in, IBA
- ptr-15 (SSD domain-containing protein): involved in, IMP PMID:16204193; IBA

Genes annotated directly: involved in, IEA (20):
- dpy-31 (Zinc metalloproteinase dpy-31)
- hch-1 (Zinc metalloproteinase nas-34)
- nas-16 (Zinc metalloproteinase nas-16)
- nas-17 (Zinc metalloproteinase nas-17)
- nas-18 (Zinc metalloproteinase nas-18)
- nas-19 (Zinc metalloproteinase nas-19)
- nas-20 (Zinc metalloproteinase nas-20)
- nas-21 (Zinc metalloproteinase-like protein nas-21)
- nas-22 (Zinc metalloproteinase nas-22)
- nas-24 (Zinc metalloproteinase nas-24)
- nas-25 (Zinc metalloproteinase nas-25)
- nas-27 (Zinc metalloproteinase nas-27)
- nas-28 (Zinc metalloproteinase nas-28)
- nas-29 (Zinc metalloproteinase nas-29)
- nas-30 (Zinc metalloproteinase nas-30)
- nas-31 (Zinc metalloproteinase nas-31)
- nas-32 (Zinc metalloproteinase nas-32)
- nas-33 (Zinc metalloproteinase nas-33)
- nas-38 (Zinc metalloproteinase nas-38)
- toh-1 (Zinc metalloproteinase nas-26)

Further genes annotated to more specific terms (39):
- dpy-7 (Cuticle collagen dpy-7)
- duox-2 (NAD(P)H oxidase (H2O2-forming))
- dpy-13 (Cuticle collagen dpy-13)
- bli-5 (Kunitz-type protein bli-5)
- sqt-3 (Collagen triple helix repeat protein;Cuticle collagen 1)
- dpy-4 (Nematode cuticle collagen N-terminal domain-containing protein)
- lrp-1 (Low-density lipoprotein receptor-related protein)
- dpy-3 (Nematode cuticle collagen N-terminal domain-containing protein)
- col-19 (Cuticle collagen 19)
- mlt-4 (ANK_REP_REGION domain-containing protein)
- dpy-2 (Cuticle collagen dpy-2)
- zmp-2 (Matrix metalloproteinase-B)
- apl-1 (Amyloid-beta-like protein)
- bli-6 (Nematode cuticle collagen N-terminal domain-containing protein)
- acn-1 (Inactive angiotensin-converting enzyme-related protein)
- mlt-10 (Molting protein mlt-10)
- trxr-1 (Thioredoxin reductase 1;thioredoxin-disulfide reductase)
- dpy-17 (Cuticle collagen dpy-17)
- mlt-2 (ANK_REP_REGION domain-containing protein)
- sqt-1 (Cuticle collagen sqt-1)
- sqt-2 (Nematode cuticle collagen N-terminal domain-containing protein)
- gsr-1 (Glutathione reductase, mitochondrial)
- mlt-3 (SAM domain-containing protein)
- mlt-7 (Peroxidase mlt-7 light chain)
- bli-1 (Cuticle collagen bli-1)
- trpp-3 (Trafficking protein particle complex subunit 3 homolog)
- dpy-10 (Cuticle collagen dpy-10)
- cpz-1 (Cathepsin Z-1)
- tpst-1 (Protein-tyrosine sulfotransferase A)
- dpy-5 (Cuticle collagen dpy-5)
- dpy-18 (Prolyl 4-hydroxylase subunit alpha-1)
- dpy-11 (Thioredoxin-related transmembrane protein 1)
- mlt-11 (Papilin)
- dpy-8 (Nematode cuticle collagen N-terminal domain-containing protein)
- imp-2 (Intramembrane protease 2)
- bli-3 (Dual oxidase 1)
- rol-6 (Cuticle collagen rol-6)
- tsp-15 (Tetraspanin-15)
- vps-34 (Phosphatidylinositol 3-kinase catalytic subunit type 3)

GO term: molting cycle, collagen and cuticulin-based cuticle
The periodic shedding of part or all of a collagen and cuticulin-based cuticle, which is then replaced by a new collagen and cuticulin-based cuticle. An example of this is found in the Nematode worm, Caenorhabditis elegans.
Identifier: GO:0018996
Synonyms: collagen and cuticulin-based cuticle molting cycle
Parent terms: is a molting cycle
Child terms with annotated genes: cuticle development involved in collagen and cuticulin-based cuticle molting cycle (28); ecdysis, collagen and cuticulin-based cuticle (15)
